Organism: Mus musculus (genes given as human orthologs)
Source: Harmonizome dataset MPO Gene-Phenotype Associations
Set type: phenotype
Association: gene-phenotype associations from phenotyping studies of knockout mice
Measurement: association by various assays depending on phenotype

Genes (38):
ADCY3, APOB, ARCN1, ATP8B3, B4GALT1, BLOC1S4, CATSPER1, CATSPER2, CAV1, CPLX1, CRISP1, DYM, GLRA1, GLRB, HAP1, KCNU1, KIF5A, KIF5B, KIF5C, KLC1, MFGE8, NECTIN2, NPC1, OAZ3, ODF1,
PLCD4, PRND, PRNP, PRSS21, RAB27A, RASL10B, SLC26A1, SLC26A8, SMCP, STEAP3, TALDO1, TNP2, VPS41

Gene set: abnormal vesicle-mediated transport
anomaly in the directed movement of substances, either within a vesicle or in the vesicle membrane, into, out of or within a cell (Mammalian Phenotype Ontology, MP_0008546)
Link: http://www.informatics.jax.org/searches/Phat.cgi?id=MP:0008546
